Organism: Homo sapiens
Source: miEAA, NPInter precursor

microRNAs (1):
- hsa-mir-26a-1

microRNA set: Ezh2
